# palmitoyl-(protein) hydrolase activity

Organism: Dictyostelium discoideum
Source: Gene Ontology annotations
Aspect: molecular function
Evidence codes: IBA biological aspect of ancestor; IEA electronic annotation; ISS sequence or structural similarity

Catalysis of the reaction: palmitoyl-protein + H2O = palmitate + protein.

Genes annotated directly (5):
- DDB_G0268064 (esterase/lipase/thioesterase domain-containing protein): enables, IEA; ISS; IBA
- DDB_G0282005 (phospholipase/carboxylesterase family protein): enables, IEA; ISS; IBA
- DDB_G0289671 (hypothetical protein): enables, IBA
- ppt1 (palmitoyl-protein thioesterase 1): enables, IEA
- ppt3 (palmitoyl-protein thioesterase 3): enables, IEA

Identifier: GO:0008474
Synonyms: palmitoyl-protein hydrolase activity; palmitoyl-protein thioesterase activity; palmitoyl-protein thiolesterase activity
Parent terms: is a thiolester hydrolase activity; is a palmitoyl hydrolase activity; is a catalytic activity, acting on a protein
